Organism: Homo sapiens
Source: miEAA, miRPathDB GO Biological process mature

microRNAs (16):
- hsa-miR-145-5p
- hsa-miR-199a-5p
- hsa-miR-590-5p
- hsa-miR-29b-1-5p
- hsa-miR-130a-3p
- hsa-miR-4799-5p
- hsa-miR-497-5p
- hsa-miR-574-3p
- hsa-miR-15b-5p
- hsa-miR-708-5p
- hsa-miR-200a-3p
- hsa-miR-92b-3p
- hsa-miR-18a-5p
- hsa-miR-205-5p
- hsa-miR-146a-5p
- hsa-miR-323a-3p

microRNA set: SMAD protein complex assembly
